hydrolethalus syndrome 1
Caenorhabditis elegans, Alliance of Genome Resources disease annotations

A hydrolethalus syndrome that has material basis in homozygous or compound heterozygous mutation in the HYLS1 gene on chromosome 11q24.2.

Identifier: DOID:0111355
Synonyms: HLS1; HYLS1-RELATED CONDITION
Parent terms: is a hydrolethalus syndrome
Evidence codes: IEA electronic annotation

Associated genes (1):
- hyls-1 (Centriolar and ciliogenesis-associated protein hyls-1;Hydrolethalus syndrome protein 1 homolog): implicated via orthology, IEA based on HYLS1 (Hsa)
